# CHP-134

Organism: Homo sapiens
Source: Harmonizome dataset COSMIC Cell Line Gene Mutation Profiles
Set type: cell line
Association: gene-cell line associations by mutation of gene in cell line
Measurement: gene mutation by data aggregation

A immortal human adrenal gland-derived cell line cell that has the characteristics: N-myc gene amplification (Cell Line Ontology, CLO_0051417)

Genes (314):
COPB2, CSPG4, ERCC1, LAMA1, RORC, FCSK, GEMIN4, SMARCC2, HRNR, EPB41L4A, ACOT11, PPP1R13B, ST18, MAP4K5, MED13L, SUPT6H, SLC6A7, HCN3, IPO4, CUX2, MDM4, AGXT, NXF1, FZD2, ZNF706,
KLHL22, DNAJC28, LUZP2, CENPI, FAM47C, ABCC6, TRIM7, ZNF512B, USP37, OR10G2, ZIC5, RNF175, SLC6A8, KDM6B, SYT17, TTN, PPP2R1A, POLL, GRIP1, RNF128, GUSB, CDK1, ARID2, FBN3, PDE4DIP,
WDR87, UFL1, ASNS, PCBP1, H3C6, OS9, PCDHB12, PPOX, CRTAP, NAV3, ANKRD7, DET1, HSPA9, AZU1, DDX60, LBR, TSHZ2, AGO3, SCUBE2, ABHD2, SERPING1, DPY19L1, TLR8, RALGPS1, LMO7,
KCTD19, ZNF442, NR2C1, FOXN4, ADORA2A, OR4X2, LILRB2, EMP2, CSF1R, HVCN1, JARID2, ZDHHC3, ARHGEF18, EVC2, INPP5A, FRMPD3, NFKBIL1, PCNX3, RTL1, CCL23, MFF, CCDC33, ZNF620, ODAD2, ENPP2,
PATE1, NLRP14, TREX1, DOCK10, USP30, RBM47, TMEM132A, ABCC12, YY1AP1, GP9, SACS, SPG11, SVBP, CHRNA7, EME2, METTL15, HHLA2, PADI1, TRPM8, GOLGB1, ETNK1, FSTL4, THOC5, OMA1, OR6Y1,
MUC5AC, YIPF2, IL12RB1, FBH1, ANK3, CFAP65, CDHR5, FAM234A, CD209, ANKS4B, DMRT1, D2HGDH, PEX6, FST, RIPOR3, POTEM, ADAMTS6, ISL2, SIRPB2, FBLN2, NOL8, HSF5, MUTYH, ARMC6, SLC25A25,
CNTNAP4, COPS4, CHD4, DOCK2, PANK4, HTRA2, RNF32, ADAM33, FAM187A, NEK8, OR52N5, DUT, LGR6, PLXNA1, VEGFA, RGS18, ANKRD28, IGF1, MRPL47, NCOA5, ELF2, NCAM2, STT3A, CD101, ZNF366,
ELP1, ZNF559, SCARA5, TBX22, PDLIM1, GRIN3B, TLE3, TNN, ABCA2, TNRC18, SAMD15, DNAH5, OR52N2, SRCAP, PPP1R13L, RHOBTB2, NCAPH, INSRR, CRYBG1, TRAF5, GLIS3, PAK3, PCSK5, TCHP, DDX52,
SLC22A15, FBXO17, DUSP16, ZNF700, CHD1L, MAEL, GPATCH1, TRIOBP, ABCC1, GRIN2B, PDS5B, RPL4, RBL2, EPHB3, ITGA10, PKD1L3, PNISR, GSE1, PPP2R2C, SPECC1, LRRC1, FARSB, PCDHA11, TSPAN10, CDC14B,
PEX16, PIKFYVE, CASP6, MFGE8, ESAM, CDK5RAP3, ANKRD45, ASPM, PHKG2, KRT86, DNAH10, POLRMT, DENND2A, UBE3B, MYH14, RNF145, RGS9, PEX12, MUC19, ZNF341, TRIP10, SLC6A3, ANK2, IFI44, FER1L6,
TANGO6, C1QTNF3, SARS2, NKTR, EVI5, TTLL2, NDUFS2, SIRT2, WTIP, CHD1, NR4A2, HSF4, P2RY10, ZNHIT6, ENO2, BRPF1, BRCA2, KRT8P11, TGM6, DNAH6, NOS2, CALML6, SPTBN1, CMYA5, TLR6,
DAPK1, MED16, CSMD1, COL6A2, LAG3, TNPO3, LRP1B, PLA2G2D, NCAPG2, ITGAD, MYH7, UGT2A3, BTNL8, NPHS2, SOX11, OBSCN, SLC27A2, MUC5B, TNNI2, DNAH11, CHD9, SVOPL, MCM9, CEP350, TGFB1I1,
RIMBP2, BTBD8, SLC5A9, KRT32, NPR1, ZCCHC4, COL24A1, USP6, CC2D1A, TBX4, PTCH1, BOC, SLC22A8, POLN
